Gene set: Molluscum contagiosum virus subtype 1 MC148R (gene: MC148R)
Species: Homo sapiens
Database: Enrichr library Virus-Host PPI P-HIPSTer 2020
Set type: human proteins that interact, or are predicted to interact, with a virus or viral protein
Resource: http://phipster.org/

Genes (141):
ABL1, APP, ARHGEF11, ARHGEF4, ARRB2, ATM, B2M, BAG3, BRCA1, CBX3, CBX5, CBX8, CCL1, CCL11, CCL13, CCL14, CCL15, CCL16, CCL17, CCL18, CCL19, CCL2, CCL21, CCL22, CCL23,
CCL24, CCL25, CCL26, CCL27, CCL28, CCL3, CCL3L1, CCL4, CCL4L1, CCL5, CCL7, CCL8, CD2AP, CD4, CD44, CD8A, CD8B, CD96, CDK2, CSNK2A1, CTNNB1, CX3CL1, CXCL1, CXCL12, CXCL13,
CXCL2, CXCL3, CXCL5, CXCL6, CXCL8, CXCL9, DAAM1, DIAPH1, ELAVL1, ENAH, EP300, ESR1, EVL, EZR, FASLG, FBXO11, FLT1, FMNL1, FN1, GFI1B, GRB2, GSK3B, HCK, HSP90AA1, HSPA5,
IGSF8, ITGA4, ITSN1, KIR3DS1, LILRB1, LILRB2, MEX3C, MPZ, MPZL3, MSN, NEDD9, NOTCH1, NPM1, PCK1, PDCD1, PDE4D, PF4, PF4V1, PFAS, PILRA, PPBP, PSMA4, PSMB6, PTGES3, RAD23B,
RPS4X, SCN2B, SFN, SIGLEC15, SQSTM1, SRC, SRPK2, STAT1, STAT3, SUB1, SUMO1, TARS1, TIMD4, TRB, TREM2, TREML2, TRGV3, TRIM28, TTN, UBC, UBD, USP19, VARS1, VCAM1, VPREB3,
VSIG1, VSIG4, VSTM2B, VSTM4, WASF1, WDR24, XCL2, YBX1, YLPM1, YWHAB, YWHAE, YWHAG, YWHAH, YWHAQ, YWHAZ, ZFP90
